Squamous cell carcinoma head and neck
Homo sapiens, miEAA, MNDR precursor

microRNAs (223):
hsa-let-7a-1, hsa-let-7a-2, hsa-let-7a-3, hsa-let-7b, hsa-let-7d, hsa-let-7e, hsa-let-7f-1, hsa-let-7f-2, hsa-let-7g, hsa-let-7i, hsa-mir-1-1, hsa-mir-1-2, hsa-mir-100, hsa-mir-101-1, hsa-mir-101-2, hsa-mir-103a-1, hsa-mir-103a-2, hsa-mir-105-1, hsa-mir-105-2, hsa-mir-106a, hsa-mir-106b, hsa-mir-107, hsa-mir-10a, hsa-mir-10b, hsa-mir-122,
hsa-mir-124-1, hsa-mir-124-2, hsa-mir-124-3, hsa-mir-125a, hsa-mir-125b-1, hsa-mir-125b-2, hsa-mir-126, hsa-mir-127, hsa-mir-128-1, hsa-mir-128-2, hsa-mir-129-2, hsa-mir-130a, hsa-mir-130b, hsa-mir-132, hsa-mir-133a-1, hsa-mir-133a-2, hsa-mir-133b, hsa-mir-134, hsa-mir-135a-1, hsa-mir-135a-2, hsa-mir-135b, hsa-mir-136, hsa-mir-137, hsa-mir-138-1, hsa-mir-138-2,
hsa-mir-139, hsa-mir-140, hsa-mir-141, hsa-mir-142, hsa-mir-143, hsa-mir-144, hsa-mir-145, hsa-mir-146a, hsa-mir-146b, hsa-mir-148a, hsa-mir-148b, hsa-mir-149, hsa-mir-150, hsa-mir-151a, hsa-mir-152, hsa-mir-153-1, hsa-mir-153-2, hsa-mir-154, hsa-mir-155, hsa-mir-15a, hsa-mir-15b, hsa-mir-16-1, hsa-mir-16-2, hsa-mir-17, hsa-mir-181a-1,
hsa-mir-181a-2, hsa-mir-181b-1, hsa-mir-181b-2, hsa-mir-181c, hsa-mir-181d, hsa-mir-182, hsa-mir-183, hsa-mir-184, hsa-mir-185, hsa-mir-186, hsa-mir-187, hsa-mir-188, hsa-mir-18a, hsa-mir-18b, hsa-mir-191, hsa-mir-193a, hsa-mir-193b, hsa-mir-194-1, hsa-mir-194-2, hsa-mir-195, hsa-mir-196a-1, hsa-mir-196b, hsa-mir-197, hsa-mir-198, hsa-mir-199a-1,
hsa-mir-199a-2, hsa-mir-199b, hsa-mir-19a, hsa-mir-19b-1, hsa-mir-19b-2, hsa-mir-200a, hsa-mir-200b, hsa-mir-200c, hsa-mir-203a, hsa-mir-204, hsa-mir-205, hsa-mir-206, hsa-mir-208a, hsa-mir-20a, hsa-mir-21, hsa-mir-210, hsa-mir-211, hsa-mir-212, hsa-mir-214, hsa-mir-215, hsa-mir-216a, hsa-mir-217, hsa-mir-218-1, hsa-mir-218-2, hsa-mir-219a-1,
hsa-mir-219a-2, hsa-mir-22, hsa-mir-221, hsa-mir-222, hsa-mir-223, hsa-mir-224, hsa-mir-23a, hsa-mir-23b, hsa-mir-24-1, hsa-mir-24-2, hsa-mir-25, hsa-mir-26a-1, hsa-mir-26a-2, hsa-mir-26b, hsa-mir-27a, hsa-mir-27b, hsa-mir-28, hsa-mir-296, hsa-mir-299, hsa-mir-29a, hsa-mir-29b-1, hsa-mir-29b-2, hsa-mir-29c, hsa-mir-301a, hsa-mir-302a,
hsa-mir-302b, hsa-mir-302c, hsa-mir-302d, hsa-mir-30a, hsa-mir-30b, hsa-mir-30c-1, hsa-mir-30c-2, hsa-mir-30d, hsa-mir-30e, hsa-mir-31, hsa-mir-32, hsa-mir-320a, hsa-mir-324, hsa-mir-325, hsa-mir-326, hsa-mir-328, hsa-mir-330, hsa-mir-331, hsa-mir-335, hsa-mir-337, hsa-mir-338, hsa-mir-339, hsa-mir-33a, hsa-mir-340, hsa-mir-342,
hsa-mir-345, hsa-mir-346, hsa-mir-34a, hsa-mir-34b, hsa-mir-34c, hsa-mir-361, hsa-mir-365b, hsa-mir-367, hsa-mir-370, hsa-mir-372, hsa-mir-373, hsa-mir-374a, hsa-mir-375, hsa-mir-376a-1, hsa-mir-376c, hsa-mir-377, hsa-mir-378a, hsa-mir-379, hsa-mir-380, hsa-mir-381, hsa-mir-382, hsa-mir-383, hsa-mir-422a, hsa-mir-423, hsa-mir-424,
hsa-mir-425, hsa-mir-455, hsa-mir-491, hsa-mir-494, hsa-mir-499a, hsa-mir-519a-1, hsa-mir-519a-2, hsa-mir-7-1, hsa-mir-7-2, hsa-mir-7-3, hsa-mir-874, hsa-mir-885, hsa-mir-9-1, hsa-mir-9-2, hsa-mir-9-3, hsa-mir-92a-1, hsa-mir-92a-2, hsa-mir-93, hsa-mir-95, hsa-mir-96, hsa-mir-98, hsa-mir-99a, hsa-mir-99b
